Set: PMC3121540__F4
Species: Homo sapiens
Database: Harmonizome dataset PFOCR Pathway Figure Associations 2023
Description: A gene network shows that mRNA levels of PDGFR and ECM-related genes are significantly correlated in human breast cancer (Pathway Figure Optical Character Recognition, )
Study: PMC3121540
Link: https://pfocr.wikipathways.org/figures/PMC3121540__F4.html
Set type: pathway

Genes (8):
DCN, LOX, FBN1, BGN, MMP2, SPARC, MFAP2, LUM
